ciliary dyskinesia, primary, 49, without situs inversus
Homo sapiens, GenCC gene-disease validity submissions

Identifier: MONDO:0859353

Genes (1):
- CFAP74 (cilia and flagella associated protein 74): limited (autosomal recessive, Ambry Genetics); moderate (autosomal recessive, ClinGen) PMID:20421426 PMID:23715323
